Compound: Dapagliflozin
Species: Homo sapiens
Database: DSigDB
Evidence: approved drug, PubChem bioassay activity

Targets (3):
- SLC5A1 (solute carrier family 5 member 1): IC50 0.0032 uM; IC50 0.37 uM; EC50 0.4285 uM; EC50 0.593 uM
- SLC5A2 (solute carrier family 5 member 2): IC50 0.00049 uM; EC50 0.0011 uM; IC50 0.00116 uM; IC50 0.0013 uM
- SLC5A4 (solute carrier family 5 member 4): IC50 0.00135 uM
